Organism: Homo sapiens
Source: Harmonizome dataset GeneSigDB Published Gene Signatures
Set type: PubMedID
Association: gene-PubMedID associations by PubMedID of publication reporting gene signature
Measurement: association by data aggregation

Genes (38):
- AASDHPPT (aminoadipate-semialdehyde dehydrogenase-phosphopantetheinyl transferase)
- ARV1 (ARV1 fatty acid homeostasis modulator)
- ASF1B (anti-silencing function 1B histone chaperone)
- ASPM (assembly factor for spindle microtubules)
- AUTS2 (activator of transcription and developmental regulator AUTS2)
- BTG2 (BTG anti-proliferation factor 2)
- CACNB3 (calcium voltage-gated channel auxiliary subunit beta 3)
- CCNB2 (cyclin B2)
- CREBL2 (cAMP responsive element binding protein like 2)
- CRIM1 (cysteine rich transmembrane BMP regulator 1)
- EPPK1 (epiplakin 1)
- FCGBP (Fc gamma binding protein)
- FMO5 (flavin containing dimethylaniline monoxygenase 5)
- ITGB4 (integrin subunit beta 4)
- ITGBL1 (integrin subunit beta like 1)
- KIF13B (kinesin family member 13B)
- LY75 (lymphocyte antigen 75)
- LZTFL1 (leucine zipper transcription factor like 1)
- MARS1 (methionyl-tRNA synthetase 1)
- MGAT1 (alpha-1,3-mannosyl-glycoprotein 2-beta-N-acetylglucosaminyltransferase)
- MMP1 (matrix metallopeptidase 1)
- NUDT2 (nudix hydrolase 2)
- OTUD7B (OTU deubiquitinase 7B)
- PCM1 (pericentriolar material 1)
- PER3 (period circadian regulator 3)
- PKIB (cAMP-dependent protein kinase inhibitor beta)
- PNRC2 (proline rich nuclear receptor coactivator 2)
- PRC1 (protein regulator of cytokinesis 1)
- RRM2 (ribonucleotide reductase regulatory subunit M2)
- RUBCN (rubicon autophagy regulator)
- SH3D19 (SH3 domain containing 19)
- STC2 (stanniocalcin 2)
- TK1 (thymidine kinase 1)
- TPX2 (TPX2 microtubule nucleation factor)
- UBE2C (ubiquitin conjugating enzyme E2 C)
- UBE4A (ubiquitination factor E4A)
- ZBTB44 (zinc finger and BTB domain containing 44)
- ZNF302 (zinc finger protein 302)

Gene set: 18347175-TableS4.2
Study: PMID:18347175
Link: http://genesigdb.org/genesigdb/signaturedetail.jsp?signatureId=18347175-TableS4.2
